Organism: Mus musculus
Source: Gene Ontology annotations
Aspect: biological process
Evidence codes: IEA electronic annotation; IMP mutant phenotype; ISO sequence orthology

Genes annotated directly (6):
- Dlg1 (discs large MAGUK scaffold protein 1): involved in, ISO; IEA
- Adora1 (adenosine A1 receptor): involved in, ISO; IEA
- Kif5b (kinesin family member 5B): involved in, IEA; ISO
- Stk39 (serine/threonine kinase 39): involved in, ISO; IEA
- Trem2 (triggering receptor expressed on myeloid cells 2): involved in, IMP (occurs in microglial cell) PMID:29518356
- Actn2 (actinin alpha 2): involved in, IEA; ISO

Genes annotated directly: involved in, ISO (6):
Hbp1, Cxcl1, Kcnn2, Dpp6, Abcc8, Adrb2

Further genes annotated to more specific terms (30):
Ager, Akap6, Akap7, Amigo1, Ank2, Ano6, Atp1b1, Atp1b2, Atp1b3, Edn3, Fhl1, Flna, Kcnc1, Kcnc2, Kcne1, Kcne5, Kcnh2, Kcnip2, Kcnj2, Kcnmb1, Kcnn4, Kcnq1, Nppa, Oprk1, Rapgef3,
Rgs7, Wnk1, Wnk2, Wnk3, Wnk4

GO term: positive regulation of potassium ion transport
Any process that activates or increases the frequency, rate or extent of the directed movement of potassium ions (K+) into, out of or within a cell, or between cells, by means of some agent such as a transporter or pore.
Identifier: GO:0043268
Synonyms: positive regulation of K+ transport; positive regulation of potassium transport; up regulation of potassium ion transport; up-regulation of potassium ion transport; upregulation of potassium ion transport
Parent terms: is a regulation of potassium ion transport; is a positive regulation of monoatomic ion transport
Regulates: positively regulates potassium ion transport
Child terms with annotated genes: positive regulation of potassium ion transmembrane transport (32)
